TG(18:3(6Z,9Z,12Z)/15:0/18:3(6Z,9Z,12Z))
Homo sapiens, Harmonizome dataset HMDB Metabolites of Enzymes

Link: http://www.hmdb.ca/metabolites/HMDB52859
Set type: metabolite
Association: protein-metabolite associations by manual literature curation
Measurement: association by literature curation

Genes (34):
- LIPA (lipase A, lysosomal acid type)
- APOA4 (apolipoprotein A4)
- APOC3 (apolipoprotein C3)
- APOA1 (apolipoprotein A1)
- PNLIP (pancreatic lipase)
- LIPG (lipase G, endothelial type)
- CPT1A (carnitine palmitoyltransferase 1A)
- APOE (apolipoprotein E)
- CES1 (carboxylesterase 1)
- PNPLA3 (patatin like domain 3, 1-acylglycerol-3-phosphate O-acyltransferase)
- PNLIPRP2 (pancreatic lipase related protein 2 (gene/pseudogene))
- CETP (cholesteryl ester transfer protein)
- DGAT2 (diacylglycerol O-acyltransferase 2)
- APOB (apolipoprotein B)
- LIPE (lipase E, hormone sensitive type)
- MOGAT1 (monoacylglycerol O-acyltransferase 1)
- PLB1 (phospholipase B1)
- CPT1B (carnitine palmitoyltransferase 1B)
- CEL (carboxyl ester lipase)
- MTTP (microsomal triglyceride transfer protein)
- PNPLA4 (patatin like domain 4, phospholipase and triacylglycerol lipase)
- LPL (lipoprotein lipase)
- P4HB (prolyl 4-hydroxylase subunit beta)
- LIPF (lipase F, gastric type)
- MOGAT3 (monoacylglycerol O-acyltransferase 3)
- DGAT1 (diacylglycerol O-acyltransferase 1)
- MOGAT2 (monoacylglycerol O-acyltransferase 2)
- PNLIPRP1 (pancreatic lipase related protein 1)
- SLC27A1 (solute carrier family 27 member 1)
- LIPC (lipase C, hepatic type)
- CPT2 (carnitine palmitoyltransferase 2)
- MGLL (monoglyceride lipase)
- CD36 (CD36 molecule (CD36 blood group))
- APOA5 (apolipoprotein A5)
